regulation of cellular pH (GO:0030641)
Caenorhabditis elegans, WormEnrichr library GO Biological Process 2018

Set type: genes annotated to a Gene Ontology biological process

Genes (26):
abts-1, abts-2, abts-3, abts-4, cln-3.1, cln-3.2, cln-3.3, nhx-1, nhx-2, nhx-3, nhx-4, nhx-5, nhx-6, nhx-8, nhx-9, pbo-4, sulp-1, sulp-2, sulp-3, sulp-4, sulp-5, sulp-6, sulp-7, sulp-8, vha-12,
vha-14
